Disease: Autosomal dominant intermediate Charcot-Marie-Tooth disease type D
Species: Homo sapiens
Database: Orphanet rare diseases and associated genes
Description: A rare hereditary motor and sensory neuropathy characterized by intermediate motor median nerve conduction velocities (usually between 25 and 45 m/s) and signs of both axonal degeneration and demyelination without onion bulbs in nerve biopsies. It presents with usual Charcot-Marie-Tooth disease clinical features of variable severity (progressive muscle weakness and atrophy of the distal extremities, distal sensory loss, reduced or absent deep tendon reflexes, and feet deformities). Other findings in some of the families include debilitating neuropathic pain and mild postural/kinetic upper limb tremor.
Identifier: ORPHA:100046
Parent terms: is a Autosomal dominant intermediate Charcot-Marie-Tooth disease

Associated genes (1):
- MPZ (myelin protein zero): disease-causing germline mutation(s), PMID:10406984
